# oxidative phosphorylation

Organism: Arabidopsis thaliana
Source: Gene Ontology annotations
Aspect: biological process
Evidence codes: IEA electronic annotation

The phosphorylation of ADP to ATP that accompanies the oxidation of a metabolite through the operation of the respiratory chain. Oxidation of compounds establishes a proton gradient across the membrane, providing the energy for ATP synthesis.

Genes annotated directly (1):
- cox1 (cytochrome c oxidase subunit 1): involved in, IEA

Further genes annotated to more specific terms (68):
- AT5G13440 (Ubiquinol-cytochrome C reductase iron-sulfur subunit)
- AT2G02510 (NADH dehydrogenase (ubiquinone)s)
- AT3G52730 (ubiquinol-cytochrome C reductase UQCRX/QCR9-like family protein)
- AT1G15120 (Ubiquinol-cytochrome C reductase hinge protein)
- MT-CYB
- AT1G16700 (Alpha-helical ferredoxin)
- SDHAF2 (succinate dehydrogenase assembly factor)
- AT3G10860 (Cytochrome b-c1 complex, subunit 8 protein)
- AT4G02580 (NADH-ubiquinone oxidoreductase 24 kDa subunit)
- AT3G15640 (Rubredoxin-like superfamily protein)
- PPR40 (pentatricopeptide (PPR) domain protein 40)
- SDH1-1 (succinate dehydrogenase 1-1)
- nad7 (NADH dehydrogenase subunit 7)
- ND2
- AT2G01090 (Ubiquinol-cytochrome C reductase hinge protein)
- ATP5 (delta subunit of Mt ATP synthase)
- ndhE (NADH dehydrogenase subunit 4L)
- atpB (ATP synthase CF1 beta subunit)
- AT1G80230 (Rubredoxin-like superfamily protein)
- AT2G07727 (cytochrome b)
- AT1G79010 (Alpha-helical ferredoxin)
- ndhF (NADH dehydrogenase subunit 5)
- EMB1467 (NADH-ubiquinone dehydrogenase)
- AT3G07480 (2Fe-2S ferredoxin-like superfamily protein)
- CYTC-2 (cytochrome c-2)
- AT4G29480 (Mitochondrial ATP synthase subunit G protein)
- AT5G18800 (Cox19-like CHCH family protein)
- AT5G08670 (ATP synthase alpha/beta family protein)
- AT5G40810 (Cytochrome C1 family)
- At2g07695
- nad4L (NADH dehydrogenase subunit 4L)
- AT3G27240 (Cytochrome C1 family)
- AT4G37830 (cytochrome c oxidase-like protein)
- ndhB (NADH dehydrogenase subunit 2)
- AT1G14450 (NADH dehydrogenase (ubiquinone)s)
- CI51 (51 kDa subunit of complex I)
- SDH2-3 (succinate dehydrogenase 2-3)
- AT4G32470 (Cytochrome bd ubiquinol oxidase, 14kDa subunit)
- AT3G06310 (Cox19-like CHCH family protein)
- AT5G08690 (ATP synthase alpha/beta family protein)
- AT5G05370 (Cytochrome b-c1 complex, subunit 8 protein)
- AT1G51650 (ATP synthase epsilon chain)
- SDH1-2 (succinate dehydrogenase 1-2)
- AT2G07695 (Cytochrome C oxidase subunit II-like, transmembrane domain-containing protein)
- SDH3-2 (succinate dehydrogenase 3-2)
- SDH2-1 (succinate dehydrogenase 2-1)
- NDC1 (NAD(P)H dehydrogenase C1)
- AT1G76200 (NADH dehydrogenase ubiquinone 1 beta subcomplex subunit)
- nad4 (NADH dehydrogenase subunit 4)
- SDH4 (succinate dehydrogenase subunit 4)
- ndhD (NADH dehydrogenase subunit 4)
- AT2G19680 (Mitochondrial ATP synthase subunit G protein)
- SDH2-2 (succinate dehydrogenase 2-2)
- cox2 (cytochrome c oxidase subunit 2)
- AT4G26210 (Mitochondrial ATP synthase subunit G protein)
- AT5G25450 (Cytochrome bd ubiquinol oxidase, 14kDa subunit)
- CIB22 (LYR family of Fe/S cluster biogenesis protein)
- SDH3-1 (succinate dehydrogenase 3-1)
- AT2G07687 (Cytochrome c oxidase, subunit III)
- AT3G03070 (NADH-ubiquinone oxidoreductase-like protein)
- mtACP2 (mitochondrial acyl carrier protein 2)
- AT5G08680 (ATP synthase alpha/beta family protein)
- CYTC-1 (CYTOCHROME C-1)
- COX3
- ND5
- AT5G13430 (Ubiquinol-cytochrome C reductase iron-sulfur subunit)
- MTACP-1 (mitochondrial acyl carrier protein 1)
- AT1G52710 (Rubredoxin-like superfamily protein)

Identifier: GO:0006119
Synonyms: respiratory-chain phosphorylation
Parent terms: is a aerobic respiration
Child terms with annotated genes: aerobic electron transport chain (46); ATP synthesis coupled electron transport (58); proton motive force-driven mitochondrial ATP synthesis (9)
